# serotonin-gated cation-selective signaling pathway

Organism: Sus scrofa
Source: Gene Ontology annotations
Aspect: biological process
Evidence codes: IBA biological aspect of ancestor; IEA electronic annotation

The series of molecular signals initiated by serotonin binding to a seratonin receptor on the surface of the target cell, followed by the movement of ions through a channel in the receptor complex. Ends with regulation of a downstream cellular process, e.g. transcription.

Genes annotated directly (5):
- HTR3A (5-hydroxytryptamine receptor 3A): involved in, IEA
- HTR3B (5-hydroxytryptamine receptor 3B): involved in, IEA
- HTR3C: involved in, IBA; IEA
- LOC100156142 (5-hydroxytryptamine receptor 3C-like): involved in, IBA
- A0A287A3M1: involved in, IBA

Identifier: GO:0140227
Synonyms: 5-HT-gated cation-selective signaling pathway; 5-HT-gated cation-selective signalling pathway; 5-hydroxytryptamine-gated cation-selective signaling pathway; 5-hydroxytryptamine-gated cation-selective signalling pathway; serotonin-gated cation-selective signalling pathway
Parent terms: is a serotonin receptor signaling pathway; is a ligand-gated ion channel signaling pathway
